hsa-miR-1307-3p
Homo sapiens, DIANA-TarBase v9

Targets supported by CLASH (2):
- HIF1A (hypoxia inducible factor 1 subunit alpha)
- PPIA (peptidylprolyl isomerase A)

Targets supported by Chimeric fragments (19):
MRFAP1, RC3H2, SESN1, ISL2, CANX, C19orf12, SCAF11, CANT1, TM9SF3, CRABP2, DICER1, ZNF134, UBE4A, FNTA, TNRC6A, WHAMM, MAZ, ZNF711, SRSF7

Targets supported by Chimeric fragments, PAR-CLIP (3):
- EIF4G1 (eukaryotic translation initiation factor 4 gamma 1)
- ILF3 (interleukin enhancer binding factor 3)
- MIDN (midnolin)

Targets supported by Chimeric fragments, qCLASH (1):
SOX4

Targets supported by HITS-CLIP (68):
- ABL1 (ABL proto-oncogene 1, non-receptor tyrosine kinase)
- ACOX1 (acyl-CoA oxidase 1)
- ADGRL1 (adhesion G protein-coupled receptor L1)
- AHCYL1 (adenosylhomocysteinase like 1)
- ANKRD28 (ankyrin repeat domain 28)
- ARHGEF10 (Rho guanine nucleotide exchange factor 10)
- ATP2B4 (ATPase plasma membrane Ca2+ transporting 4)
- BAZ2A (bromodomain adjacent to zinc finger domain 2A)
- CACNA2D1 (calcium voltage-gated channel auxiliary subunit alpha2delta 1)
- CCDC92 (coiled-coil domain containing 92)
- CCT4 (chaperonin containing TCP1 subunit 4)
- CERCAM (cerebral endothelial cell adhesion molecule)
- CLEC16A (C-type lectin domain containing 16A)
- CNTNAP2 (contactin associated protein 2)
- COG3 (component of oligomeric golgi complex 3)
- CYTH2 (cytohesin 2)
- DUSP7 (dual specificity phosphatase 7)
- ECM1 (extracellular matrix protein 1)
- EEF1A2 (eukaryotic translation elongation factor 1 alpha 2)
- EHD3 (EH domain containing 3)
- FAM204A (family with sequence similarity 204 member A)
- GANAB (glucosidase II alpha subunit)
- HEATR5B (HEAT repeat containing 5B)
- HK1 (hexokinase 1)
- IBTK (inhibitor of Bruton tyrosine kinase)
- INTS10 (integrator complex subunit 10)
- KBTBD11-OT1 (KBTBD11 overlapping transcript 1)
- KDSR (3-ketodihydrosphingosine reductase)
- KIF1B (kinesin family member 1B)
- LARP1 (La ribonucleoprotein 1, translational regulator)
- LEO1 (LEO1 component of Paf1/RNA polymerase II complex)
- LMOD2 (leiomodin 2)
- LRP1 (LDL receptor related protein 1)
- MAN2B2 (mannosidase alpha class 2B member 2)
- MAPRE1 (microtubule associated protein RP/EB family member 1)
- MCF2L (MCF.2 cell line derived transforming sequence like)
- NAGA (alpha-N-acetylgalactosaminidase)
- NAP1L4 (nucleosome assembly protein 1 like 4)
- NCAM1 (neural cell adhesion molecule 1)
- NCOA2 (nuclear receptor coactivator 2)
- NHLH2 (nescient helix-loop-helix 2)
- NRN1L (neuritin 1 like)
- NUP98 (nucleoporin 98 and 96 precursor)
- PCDH17 (protocadherin 17)
- PMVK (phosphomevalonate kinase)
- PNPO (pyridoxamine 5'-phosphate oxidase)
- PPP3CB (protein phosphatase 3 catalytic subunit beta)
- PREP (prolyl endopeptidase)
- PRRC2B (proline rich coiled-coil 2B)
- PSME4 (proteasome activator subunit 4)
- SATB2 (SATB homeobox 2)
- SBNO1 (strawberry notch homolog 1)
- SCRN1 (secernin 1)
- SESN3 (sestrin 3)
- SFSWAP (splicing factor SWAP)
- SGSM1 (small G protein signaling modulator 1)
- SLC10A3 (solute carrier family 10 member 3)
- SNX27 (sorting nexin 27)
- SPTBN4 (spectrin beta, non-erythrocytic 4)
- STXBP1 (syntaxin binding protein 1)
- THOC7 (THO complex subunit 7)
- TOR1B (torsin family 1 member B)
- TRAF3IP2 (TRAF3 interacting protein 2)
- TTC8 (tetratricopeptide repeat domain 8)
- UHMK1 (U2AF homology motif kinase 1)
- USP10 (ubiquitin specific peptidase 10)
- WLS (Wnt ligand secretion mediator)
- ZNF281 (zinc finger protein 281)

Targets supported by HITS-CLIP, PAR-CLIP (12):
APEX1 APH1A CCDC9 CREB1 DIP2B EPHA2 FLII IQCB1 MAP1B SCAF4 STT3B VCP

Targets supported by HITS-CLIP, qCLASH (1):
- CHD1 (chromodomain helicase DNA binding protein 1)

Targets supported by PAR-CLIP (448):
PRKAR2A, KIFC1, RUVBL1, CDC25B, RPL4, PLXNA1, MARK3, PDGFA, KLF3, SF1, VPS13D, TWF1, SERPINH1, MBTD1, RLIM, KHSRP, CHCHD10, PCF11, STX6, WDR90, OXA1L, AKT1S1, FOXC1, TRIM8, ACBD6,
NUP62, DUSP6, SSR1, DENND4B, TOPBP1, MIER2, SCD, ATP1A1, PSMB3, CSNK2A2, IFT57, C19orf47, TMEM259, SACK1H, CHPF, PHLDA3, KMT2D, MT-CO1, PTMS, SELENON, SUN1, GPBP1L1, ATG5, PPP2CB, HNRNPM,
RERE, NCK2, BICRA, ETS2, BAHD1, CALM1, PRSS8, POU2AF1, SLC37A3, CYP26B1, RAI1, PRKCZ, CLSTN1, LEMD2, BTBD1, SYK, TRERF1, KLF2, RAC2, KBTBD11, MLLT6, SUN2, SNX12, AHSA1, AREL1,
ARL8A, GNA12, SUPT6H, MAD2L1, CAVIN1, PUM2, CCHCR1, DPP9, BPNT1, BRD1, ELK4, CRK, BAG6, NDUFS2, MT-CO3, CCDC124, AHNAK, H2AZ1, SACK1D, RBM6, KHDRBS1, KDM5C, ERF, P4HB, TRPS1,
CHD4, LPCAT1, DCTN1, MNT, RNF10, RPL18, EIF3B, CCAR1, POLRMT, MCM2, MOSPD3, IRS2, DLC1, NQO2, NDEL1, TCF7L2, SLC25A44, FASN, ACTN4, CCDC85B, ONECUT2, ANKRD17, LRP5, SIVA1, CALR,
CHD5, ITGB4, CLK2, TLN1, POGZ, PLCB3, EXOC3L4, TRIM25, WDR73, TM7SF3, FARSA, PTPRS, NSUN5, ZNF385A, RIC8A, TALDO1, MTCH1, PJA1, GPC1, IFI6, ACIN1, NSD1, VCPIP1, NECTIN3, SBNO2,
MKLN1, ZBED4, EMC7, NONO, LTBP4, SPEN, RARA, PPP1R37, YARS1, TMEM177, IER3, TNPO2, ATP1B3, EVL, PRDM4, ANKRD11, ALKBH5, PHB2, MYC, FAM193B, PPP1R13L, PI4KA, KANSL3, KAT2A, DDX39A,
EI24, PRPF3, BOP1, MAST3, DPH6, VAMP2, ENTR1, HAUS8, SRSF6, SEPTIN5, AEN, BCL9L, SRCAP, NF2, ARHGEF5, AKAP8L, KDM1A, SET, KLHL21, NDRG4, ITGA5, CHD3, FNIP2, KMT2A, MAPK8IP1,
GTPBP6, G6PC3, FZD5, SPAG5, TMEM121, SETD5, SF3B4, CDC37, PSMB5, KDM2B, IGF2BP2, SEMA6A, MAP1S, TINAGL1, AUP1, RPL23, WWC3, ZNF142, FRS2, TAPBP, PRR12, TSG101, UBQLN4, TOR4A, NEU1,
A1CF, RNH1, MAPKAPK2, KANSL1, TLE3, ABHD17C, UBN2, NOL4L, HNRNPH1, POLR1E, CBFB, TRIM28, PLEKHA3, TEFM, ZFP36L2, NDUFV3, IFITM3, NECTIN1, GALNT10, TET3, DNASE2, ESPNL, BSDC1, SPECC1L, SPECC1,
TUBB, GMFB, SDF4, THRA, INTS1, ABCA2, KDM6B, ATP2A2, TRAK1, FAT1, MCL1, ENSG00000260272, VPS35, CYP1B1, SDC1, LRATD2, PRPF8, POLQ, BUB3, SYMPK, ASPM, DDI2, CCDC6, CSNK1D, LAMTOR2,
NTAN1, EIF2B2, LUZP1, GTF2F1, NOTCH1, DSC2, KAT8, SERTAD2, R3HCC1, GNB2, HMGCS1, RNF40, BTF3, KLK7, MARF1, AJM1, TPRG1L, NFKB1, IRS1, UPF1, IRF2BPL, RBM15B, ZC3H13, DBR1, NRDE2,
ZFP36L1, NT5DC2, ZNF217, SCRIB, CHTOP, OAZ2, ZNF598, SYVN1, USP7, TYRO3, CDCP1, TUT1, NCLN, FBXO41, UBE2Q1, SLC7A5, HSPA2, RPS5, H1-0, HUWE1, SHLD3, ZNF460, JAG2, MCM5, ENSG00000254692,
CLUH, SH3BP5, TMEM229B, GORASP2, CCDC174, ARPC2, DDX39B, RABL3, AP1G1, TNFAIP1, TUBB4B, ASXL1, RPL10A, RPLP2, MT-CO2, FBRSL1, UNC13A, DNAJC11, UBALD2, TRIP6, UBE2J1, TOR2A, DYNC1H1, CDK6, ABR,
NFIC, SKIC2, LRRC47, TSLIG3A, ADRM1, H2AC8, NLGN2, PLEC, SLC41A1, CHD2, ELFN2, UBE2O, MEPCE, SSRP1, MYDGF, CEBPB, RBM33, CTDSPL2, PATZ1, ERGIC3, YWHAG, FBRS, ECE1, UBE2R2, BPTF,
WASF2, JUN, CGGBP1, HNRNPK, TOP1, SIAH2, IRAK1, SPIRE2, FAM222B, MTCL1, NAIF1, DDA1, VPS4A, BAZ1B, RAB11FIP3, SAP30BP, ZC3H7B, TRAPPC1, STIP1, EIF3A, S100A11, ARRB2, LRRC8A, HIPK2, TAB2,
ARF1, TMEM115, SMARCA4, USP47, MON1B, SNRNP70, KHNYN, ENSG00000284292, BRD4, ADGRL2, TLCD5, TKT, PPIB, LRP8, RPS6, PTMA, KAT6A, SEC16A, SRRM2, SRRM1, LMNB2, ZNF503, NELFCD, CSNK1E, WDR44,
AGO2, SRRT, H1-4, GUCY1A2, DNMT1, ZBTB44, YWHAH, PACSIN2, YTHDF3, ZFHX4, CLIP2, TAF3, FUCA1, HGS, ASAP1, MARCHF5, ARHGAP27, CENPA, PLXNB2, INO80D, GINS1, ZBTB20, SMARCC2

Targets supported by PAR-CLIP, qCLASH (7):
- CDK13 (cyclin dependent kinase 13)
- EEF2 (eukaryotic translation elongation factor 2)
- EGR1 (early growth response 1)
- ENSG00000282988
- GNA13 (G protein subunit alpha 13)
- MLLT1 (MLLT1 super elongation complex subunit)
- PRKDC (protein kinase, DNA-activated, catalytic subunit)

Targets supported by qCLASH (28):
FN1, LAMC1, MT-ATP6, TPM4, CCDC9B, GFPT1, TLE5, BTG2, NAV2, LSM4, EEF1G, PRUNE1, CCZ1, PSMA7, MAPKAPK5, H2AC20, DOT1L, PSMB2, FTH1, SMURF2, NCS1, CREBBP, VAT1L, HIC1, IQGAP1,
GNAS, MT-CYB, ALYREF
